Disease: hereditary arterial and articular multiple calcification syndrome
Species: Homo sapiens
Database: Alliance of Genome Resources disease annotations
Description: A syndrome characterized by adult onset of calcification of arteries in the lower extremities and of the hand and foot capsule joints that has material basis in homozygous or compound heterozygous mutation in the NT5E gene on chromosome 6q14.3.
Identifier: DOID:0111582
Synonyms: ACDC; arterial calcification and distal joint calcification; arterial calcification due to CD73 deficiency; arterial calcification due to deficiency of CD73; calcification of joints and arteries; CALJA
Parent terms: is a autosomal recessive disease; is a vascular disease; is a calcinosis; is a syndrome; is a arthropathy
Evidence codes: IAGP association of genotype and phenotype; IEA electronic annotation; IEP expression pattern

Associated genes (11):
- ATP5F1D (ATP synthase F1 subunit delta): marker via orthology, IEA based on Atp5f1d (Rno)
- RUNX2 (RUNX family transcription factor 2): marker via orthology, IEA based on Runx2 (Rno)
- AGER (advanced glycosylation end-product specific receptor): marker via orthology, IEA based on Ager (Rno)
- TNFRSF11B (TNF receptor superfamily member 11b): marker, IEP PMID:22943310; IEP PMID:22386825
- GSN (gelsolin): marker, IEP PMID:26941566
- SOD1 (superoxide dismutase 1): marker via orthology, IEA based on Sod1 (Rno)
- NT5E (5'-nucleotidase ecto): implicated, IAGP
- SOD2 (superoxide dismutase 2): marker via orthology, IEA based on Sod2 (Rno)
- AGT (angiotensinogen): implicated via orthology, IEA based on Agt (Rno)
- PHACTR1 (phosphatase and actin regulator 1): implicated, IAGP PMID:23394302; IAGP PMID:23561647; IAGP PMID:26789557; 1 more
- VKORC1 (vitamin K epoxide reductase complex subunit 1): implicated via orthology, IEA based on Vkorc1 (Rno)
